# PHENYLALANINE

Organism: Homo sapiens
Source: DGIdb

Targets (4):
- ESR1 (estrogen receptor 1): DTC
- GPR139 (G protein-coupled receptor 139): agonist; GuideToPharmacology
- NFE2L2 (NFE2 like bZIP transcription factor 2): DTC
- TH (tyrosine hydroxylase): TTD
